Organism: Mus musculus
Source: CellMarker 2.0
Tissue: Heart
Condition: normal

Marker genes (6):
- Cd3d (CD3 antigen, delta polypeptide): experiment (PMID 30912746, 35222420)
- Cd3e (CD3 antigen, epsilon polypeptide): reported as CD3; experiment (PMID 30912746, 31661975)
- Cd3g (CD3 antigen, gamma polypeptide): experiment (PMID 32431172, 35222420)
- Lef1 (lymphoid enhancer binding factor 1): experiment (PMID 30912746)
- Ptprc (protein tyrosine phosphatase receptor type C): experiment (PMID 33469230)
- Thy1 (thymus cell antigen 1, theta): experiment (PMID 31661975)

Cell type: T cell, Heart
Cell Ontology: CL:0000084
Papers: Single-cell expression profiling reveals dynamic flux of cardiac stromal, vascular and immune cells in health and injury. eLife 2019 (PMID 30912746) | Single-Cell Sequencing of Mouse Heart Immune Infiltrate in Pressure Overload-Driven Heart Failure Reveals Extent of Immune Activation. Circulation 2019 (PMID 31661975) | Single-Cell RNA Sequencing to Dissect the Immunological Network of Autoimmune Myocarditis. Circulation 2020 (PMID 32431172) | TEAD4 protects against necroptosis in postmitotic cardiomyocytes through regulation of nuclear DNA-encoded mitochondrial genes. Cell death and differentiation 2021 (PMID 33469230) | Single-Cell RNA Sequencing Identifies Intra-Graft Population Heterogeneity in Acute Heart Allograft Rejection in Mouse. Frontiers in immunology 2022 (PMID 35222420)
